Organism: Homo sapiens
Source: Enrichr library Jensen DISEASES
Set type: genes associated with a disease
Resource: http://diseases.jensenlab.org/

Genes (14):
- NCBP1 (nuclear cap binding protein subunit 1)
- ZNF569 (zinc finger protein 569)
- TYRO3 (TYRO3 protein tyrosine kinase)
- ZNF501 (zinc finger protein 501)
- SMARCA4 (SWI/SNF related BAF chromatin remodeling complex subunit ATPase 4)
- CNOT8 (CCR4-NOT transcription complex subunit 8)
- MTF1 (metal regulatory transcription factor 1)
- ZNF436 (zinc finger protein 436)
- PLA2G15 (phospholipase A2 group XV)
- ZNF763 (zinc finger protein 763)
- ZNF44 (zinc finger protein 44)
- SLC36A2 (solute carrier family 36 member 2)
- ZNF629 (zinc finger protein 629)
- GPI (glucose-6-phosphate isomerase)

Gene set: Enamel erosion
